Organism: Caenorhabditis elegans
Source: WormBase phenotype annotations
Further genes annotated only to more specific terms: 482

Genes whose perturbation gives this phenotype (3):
- daf-2 (Insulin-like receptor subunit beta;Protein kinase domain-containing protein;receptor protein-tyrosine kinase): (allele) WBPaper00067353
- let-327: (allele) WB:WBVar00241774
- pry-1 (Axin-like protein pry-1): (allele) WBPaper00067353

Phenotype: pigmentation phenotype
Animals exhibit variations in the accumulation or expression of biochromes or any other substances that alter transparency/translucency.
Identifier: WBPhenotype:0000521
Synonyms: pigmentation abnormal; pigmentation variant
Parent terms: is a morphology phenotype; is a organismal phenotype
Child terms with annotated genes: body region pigmentation phenotype (1); organ system pigmentation phenotype (21); organism pigmentation phenotype (463)
